Organism: Xenopus laevis
Source: Alliance of Genome Resources disease annotations
Evidence codes: IEA electronic annotation

Associated genes (2):
- ifnar1.L (interferon alpha and beta receptor subunit 1 L homeolog): implicated via orthology, IEA based on IFNAR1 (Hsa)
- ifnar1.S (interferon alpha and beta receptor subunit 1 S homeolog): implicated via orthology, IEA based on IFNAR1 (Hsa)

Disease: immunodeficiency 106
A primary immunodeficiency disease that is characterized by increased susceptibility to viral infections beginning in infancy or early childhood and that has material basis in homozygous or compound heterozygous mutation in the IFNAR1 gene on chromosome 21q22.
Identifier: DOID:0061075
Synonyms: IMD106; immunodeficiency 106, susceptibility to viral infections
Parent terms: is a autosomal recessive disease; is a primary immunodeficiency disease
